GO term: gastric inhibitory peptide signaling pathway
Species: Homo sapiens
Database: Gene Ontology annotations
Description: A G protein-coupled receptor signaling pathway initiated by gastric inhibitory peptide (GIP) binding to its receptor on the surface of a target cell, and ending with the regulation of a downstream cellular process, e.g. transcription.
Identifier: GO:0038192
Synonyms: gastric inhibitory polypeptide receptor signaling pathway; GIP signaling; glucose-dependent insulinotropic polypeptide signaling
Parent terms: is a G protein-coupled receptor signaling pathway
Aspect: biological process
Evidence codes: IDA direct assay; IEA electronic annotation

Genes annotated directly (2):
- GIP (gastric inhibitory polypeptide): involved in, IDA PMID:26572091
- GIPR (gastric inhibitory polypeptide receptor): involved in, IDA PMID:26572091; IEA
